# mmu-miR-3102

Organism: Mus musculus
Source: Enrichr library TargetScan microRNA 2017
Set type: predicted targets of a microRNA
Resource: http://www.targetscan.org/

Genes (1943):
Atp2b1, Fmo2, Fam180a, Stag3, Slc25a47, Vamp2, Tomm70a, Csnk1g1, Dpy19l1, Ppp1r3b, Col4a5, Exd1, Fstl4, Yeats2, Ca12, Trim9, Kctd11, Ube2v2, Adamts7, P2rx1, Ccdc85a, Unc119b, Sgk1, Rab11fip2, ARL17A,
Fbxo41, Fkbp10, Rab15, CST1, Ddx3x, Ssh1, Zfp346, Pcdhgc5, Scyl2, Hoxa11, Tarbp1, Shisa7, Cemip, Aak1, CEMP1, Cux2, Cfap69, Larp4, Ppic, Bdh1, Slc7a5, Ncapg, Zyg11a, Prr29, Ehd2,
Zbtb46, Ttyh3, Kpna4, Ndufa11, Mtf2, Pomt2, Fam124a, Ppp1r14c, Pcdhga5, Thumpd1, Rnd2, Stxbp1, Gja1, Nsd1, Fsd1, Hook3, Nsd2, Adamts6, Psen2, Zmym4, Pcdhb13, Egr3, Mmp12, Atxn7l3, Pcdhga2,
Atad1, Tmem156, Notch3, Ctdsp2, Cdca5, Wipf2, Nfat5, Eeig1, Mcl1, Aifm2, F11, Apold1, Rabep1, KIAA0825, Taf7, Cd46, Fam168a, Spsb4, KIAA1147, Nat8l, Igf2bp1, Robo1, Klhl26, Ammecr1l, Serf2,
Csgalnact1, Nudt11, Tyro3, Ccdc77, Rassf2, Smco3, C10ORF105, Pcdhga8, Colgalt1, Gpam, Sh3bp5l, Cdh3, Creg1, Gcnt4, Naa60, Scml1, Timm10b, Foxj2, Arid4a, C1qtnf7, Epha5, Inhbe, Sez6l, Ttc9, Six5,
Zfp568, Zfp74, Anks6, Glmp, Tgfbr2, Etnk1, Ism2, Sec22b, Arf5, Fbn1, Sec63, Wnt3a, Atp1b4, Tmem79, Rnf19a, Insl3, Zfyve16, Pcyt2, Pcsk5, Rpl22, Parp8, Glyctk, Trir, Sp1, Espnl,
Ctns, Ube2ql1, Traf4, Ikzf1, Samd4, Scgn, Sdf4, Il17rd, Mbtps2, Ccne1, Sec23a, Agap2, Hhipl1, Acvr2b, Elovl4, Kalrn, Pcdhga10, Kifc2, Dele1, Slc26a6, Adcy5, Adarb1, C9ORF139, Tef, Mobp,
Cd276, Wfikkn2, Mtpn, ZNF324B, Clic4, Trib2, Hsd17b8, Scrt2, Tbrg4, Ctsc, Micos10, Kbtbd11, Camk2a, Tmem39a, Dctn5, Adra1d, Il10ra, Chst13, C2ORF54, Zdhhc5, TMEM189-UBE2V1, Lysmd4, Tle3, Ppdpf, Mesd,
Fam114a1, Eomes, Mxd4, Lmod1, Rxrb, Ptprd, Mxi1, Sh3tc2, Pcdh15, Wtip, C1ORF186, Klhdc8b, Egflam, C16ORF71, WASHC2A, Aco1, Zc4h2, Acbd3, Sec16b, Fam217b, Nsl1, Zfp12, Stmn1, Fbxw5, Sparc,
Tpm3, Dcaf12, Fxn, Aqp6, Pym1, Nkd1, Asb6, Pdap1, Nrk, Ubtf, Nav1, Zfp512b, Dusp2, Slc25a12, Strn, Acer3, Rassf5, CHURC1-FNTB, Slc25a53, Klhl28, Ina, Maml1, Cdc7, Zfp532, Syt9,
Srpk2, Gng12, Smtnl2, Msl1, Nudcd3, Ccdc88a, Sema3g, Dtwd2, Igsf3, Dlgap2, Aplnr, Ccpg1, Ccdc28b, Csgalnact2, Gas7, Tspo2, Pcdhgb4, Prkaa2, Tmem132d, Nfix, Wdr41, Napb, Plxna1, Szrd1, Adam22,
Apba2, Dgcr2, Larp4b, Dusp19, Pcdhga3, Dcp2, Spats2l, Sfi1, Mef2c, Ddx6, Slc22a7, Ccdc6, C6ORF89, Hdgf, Bora, Flt1, Entpd7, Zfp618, Apobec2, Tax1bp3, Gle1, Zfp689, Septin2, Caln1, Ercc2,
Fnip2, Timcc, Pgap2, Grin3a, Fxr2, Schip1, Colq, Bhmt, Senp5, Ube4a, Ibsp, Sox12, Prr15l, Tnfrsf25, Arhgef10, Dffb, Fam186b, Zdhhc15, Brsk2, Samtor, Dmc1, Abcb1b, Foxn2, Itgb3, Rtl6,
Uggt1, Bpgm, Stk38l, Iffo1, Qki, Lmo4, Fam78a, Col15a1, Mrpl22, Nras, Fbxw7, Vangl1, Pcdhga7, Ppp1r3d, Zcchc2, Crebzf, Csrnp3, Pcdhgb1, Ccdc93, Ank2, Frs2, Cdkl2, Nfe2l1, B4galt1, Spry4,
Mtss2, Atf7, Dtd1, Gfpt1, C2ORF68, Lsm11, Fstl1, Efna5, Erbb2, Psmb5, Kif3b, Fga, Col1a1, Cbx6, Sgk3, Kdelr2, TMEM105, Cst3, Macroh2a2, Celsr1, Adamts2, Gpr173, Rab40c, Cd93, Btbd9,
Lasp1, Slc25a44, Egr4, Abhd2, Ntsr2, Igf1, Stx17, Ankrd52, Tbk1, Ngfr, Ankrd10, Stx11, Nap1l3, Tmem185b, Col6a3, Angel2, Cntnap2, Nkain4, Cep85l, Scpep1, Il1rap, Zfp407, Phlpp2, Tmppe, Pcdhac1,
Eml6, Tnfrsf1a, Bend4, Gabre, Bcl11b, Cplx1, Atg4b, Msh2, Lypla1, Itpr2, Plcd3, Bahd1, Gna13, Mamld1, Ankrd23, Stim1, Lsmem1, Aktip, Npnt, Phkb, Mapt, Usf2, Dpf1, Slitrk5, Paip2b,
Adat2, Pigc, Gcgr, Pcdhgb5, Tdrd6, Igf2bp3, Rfx7, Slc17a2, Cpxm2, Srrm4, Otor, Syngr1, Dpp3, Hip1r, Setdb2, Nell2, Mylk, Mpped2, Pcdhgb6, Lpgat1, Pik3c2b, Hdac4, Zzef1, Lss, Cd83,
SRRM5, ZNF324, Qser1, Gprin1, Surf6, Prkab2, Rictor, Angpt4, Hspa12a, Dpysl4, Idh3g, Purg, Mfhas1, Dynll2, Dpp4, Nlgn2, Ubn1, Stx3, Cdc42ep4, Dido1, Mlf1, Pcdha6, Igfbp5, Tent4b, Mga,
Pfkfb3, Mmp14, Smyd5, Rims3, Wbp1l, Tbc1d13, Pm20d2, Rere, Fktn, Cep164, Mark3, Samd8, Dnmt3b, D5Ertd579e, Slc35c1, Rnf24, Saxo6, Atp7a, Enkur, Map2k4, Pik3cg, Nufip2, Zfp771, Kctd7, Kcne4,
Ric1, Dlg3, Rhobtb2, Adipor2, Srsf1, L3mbtl4, Ell, Aagab, Ranbp10, CNTD2, Tbkbp1, Eif3j1, Kcnj12, Amot, Slc24a1, Mapkapk2, Clec3a, CYP2A6, Ppp2r5d, Smpd3, Zdhhc3, Vegfa, Ppp1cb, Dclk2, SMIM21,
Ern1, Btg2, Prdm1, RPS10-NUDT3, Pdlim2, Pcdha7, Abcb11, Trpv6, Tceanc2, Drd1, Pbx2, C1ORF52, Igsf1, Rad51d, C1ORF198, Lep, Cdk19, Fzd6, C1qtnf2, Efnb1, Prpf4b, Gucd1, Srsf10, Fmn1, Rarg,
Rbms2, Ephb2, Klf12, Dio2, Msl2, Slc43a2, Col5a3, Adra2b, Mapkbp1, Ago4, Wdr5, Zhx3, Syngap1, Lrrc8e, Slc38a12, Klf9, Zc3hav1l, Hapln1, Golga7b, Emsy, Galnt1, Ksr1, Trmt6, Tmem232, Pcdhgc3,
Rnf114, Aadacl3, Loxl1, Mocs1, Ppara, Emp1, Aqp4, Galk1, Tspan14, Ube2g1, Ncoa3, Ptp4a1, Sapcd2, Mlxip, Tln2, Myo6, Crb3, Uvrag, C1ORF21, Ankrd27, Col24a1, Golga7, Paqr7, Lrp6, Fhdc1,
Slc27a1, Pgp, Pip5k1b, Rbm33, Hlf, Igsf9b, Runx1, Sntb2, Vps37d, Raph1, Mbl2, Klhdc10, Wipf3, Fgl2, Ctnnd1, Pea15a, Slc12a3, Trim62, Ccdc68, Slc24a2, Klhl21, Ppp3ca, Cntn2, Nf2, Mgat4b,
Slc17a7, Sptbn4, Plxna4, Elk1, Nudt16l1, Ap1s1, Arl14ep, Elovl2, Zfp516, Rcn2, Ptpa, Acap3, Tmem186, Slc13a5, Bdh2, Eif2s2, Smim24, Rfc5, C9ORF47, LINC00598, Fkbp4, Ppard, Pcdha9, Ppp1r18, Tspan9,
Plekhj1, Rap2b, Bak1, Eri1, Epha10, Cerk, Sprtn, Pde3b, Msantd3, Rpl31, Rd3, St8sia4, Cacng7, Sh2d5, Tram2, Cybrd1, Mprip, Hip1, Prrc1, Fmod, Fam177a, Coil, Camkk2, Pi4k2a, Abcb6,
Serpina5, Ccn4, Arf6, Zfp91, Kdm4c, Lmtk2, Afap1l1, Cyp1a1, Tank, Garin5b, Nckap5, Ifi30, Slc48a1, Rgs5, Rsad1, Cnot4, Matn3, Dna2, Tfap2e, Lig4, Phospho1, B3gnt2, Onecut2, Mnd1, Acan,
Wnt11, Ccnq, Nynrin, Tmem87b, Tpm1, Nasp, Hes2, Adcy9, Akain1, Fam114a2, Col5a1, Tmem101, Ccdc134, Ndst1, Dram1, Frmd8, Trp53inp1, Mlec, Sox3, Mrm2, ZNF585B, Usp31, Ppp2r5c, Hoxc5, Ints5,
Arhgef12, Kctd3, Pex11b, Snx13, Fem1b, Bloc1s6, Ablim1, Mtnr1a, P2rx5, Tril, Knop1, Mtmr9, Shisa4, Kif16b, Lin28b, Hic2, Atoh8, Glp1r, Pla2g4b, Metrnl, Gdf11, Shank3, Usp13, Otulin, Plekha8,
Rnf43, Otub2, Gjb3, Smarcad1, Erc1, CXORF40A, Sgcb, Tbx18, Gng3, Agk, Rbm27, Pcdhga1, Zic3, Hs6st1, Carhsp1, Gga2, C10ORF55, Nfkbib, Fkbp7, A4gnt, Nexmif, Fam20b, Ubr7, Pitpnm3, CYHR1,
Tradd, Tcp11l1, Zscan29, Atp2a2, Kctd1, Megf6, Sec61a1, Pmp2, Camk2g, Adamts19, Vapa, Dock11, Git2, Lrp4, APCDD1L, Upf3b, Trim17, Mbtd1, Them6, Dmrta2, Mex3b, Ptdss1, Pskh1, Acap2, Lrp8,
Lpp, Ap1s3, Ccser1, Samd12, Creb5, Map6d1, Zbtb43, Asb1, Tfap2c, Cflar, Ak4, Fbxl18, Naa50, Mark2, Zfp652, Hpse2, Snai1, Trub1, Rps6ka2, Fbxw11, Hif3a, Ube2l6, Nos1ap, Spock1, Kpna6,
Ttpa, Ca5b, Cttnbp2nl, Dab1, Tufm, Disp3, Sdc3, Sorbs1, Col9a1, Pag1, C10ORF76, Foxn3, Fam193b, Trabd, Arid3b, Prpf3, Sap25, Manba, Zbtb5, Nav2, Tmc5, Usb1, Nfatc4, Erich4, Chd2,
Zfp830, Lig3, Fam216b, Mrps6, Mrgprf, Arhgap31, Pof1b, Pigm, Peak1, Pbx1, Tead1, Cherp, Otud4, Tet2, Evi5l, Pan2, Prelid2, Cox10, Chrnb2, C2ORF88, Hrh3, Ibtk, Mapre1, Pxdn, Prrx2,
Rmnd5a, Lbp, Ehhadh, Tspan17, Cdc25b, Plaat5, Gpr82, Pcdhga6, B4galt2, Rapsn, Syt11, Nfya, Flnb, Pcdha12, Caskin1, Slc41a2, Acot13, Grk3, Rnf122, Gper1, Nr2c2, Tmem198, Lgi2, Snx8, Tm9sf4, Tinagl1,
Clmn, Hoxd9, Sepsecs, Fam117b, SLCO1B1, Crtc1, Fcmr, Tll1, F11r, Rab30, ZNF282, Ano5, Ppm1h, Adora1, Sap30bp, Cys1, Mims1, Ei24, TP53BP2, Mpst, Aldh4a1, Atp1a2, Spock2, Ube2g2, Snph,
Ddx3y, Arhgef33, Phf14, Trarg1, Siah3, C7ORF73, Adamts17, Icmt, Rcor1, Wdr20, Secisbp2l, Pcdhga11, Dennd5b, Ssc4d, Hnrnpul2, Rab39b, Adamts5, Polr2f, Kif26b, Frat2, Map2k6, Mdga1, C7ORF49, Brwd1, Itch,
Pknox2, Slc66a2, Endou, Cbfa2t2, Stum, Maff, Plekho2, Tmem164, Scara5, Zbtb47, Cdc42ep2, Eeig2, Nsmf, Pabpc4l, Plscr3, Rbbp4, Btbd1, Fbxo21, Cav2, Fntb, Adamts9, Hephl1, Heg1, Zfp592, Tmem181a,
Hipk2, Sidt2, Cd109, ZNF197, Zfp609, Fgd4, Olfml2a, Smc1a, Col22a1, Setd7, Dbndd1, Mstn, Gimap6, Klhl42, Pcdhgb2, Adcy7, Ccdc116, Gsk3b, Wnk1, Scamp5, Fam241a, Sec14l3, Creb3l3, Bcl11a, R3hdm1,
Ino80, Tmem86a, Stard9, Tbc1d10a, Gm28042, Palld, Sdr42e1, Rala, Mief1, Nherf2, Cd27, Myo10, Gdf10, Ubl4a, Polr3h, Hormad1, Ccdc80, Sufu, Rgs3, Gng4, Nin, Tmem167, Svil, LYZL2, C1ORF115,
Tlcd5, Map3k3, Ampd2, Zfx, Zkscan3, Rab3gap2, Zfp445, Myo1e, Epc1, Myadml2, Cpeb4, Tmem63c, Ccnd1, Nup160, Tmem129, Shisal1, Rapgefl1, Slco3a1, Ank, Pla2g3, St3gal4, Dgkh, Asb11, Calu, Gatad2b,
Tent5c, Trim67, Ap1g1, Zmym2, Rbm14, Gtpbp2, Fosb, Capn10, Tmem201, Prpf38a, Xkr7, Crebbp, Cemip2, Uaca, Gtpbp1, Plec, C1qtnf6, Dock3, Slc25a19, Hnrnpf, Mtus2, Zbtb34, Eif4e2, Lamc1, Ipcef1,
St6gal1, Tmem266, Mfap3, Tnks, Btrc, Popdc1, Ptpn14, Shroom4, Lmbr1l, Rhbdd1, Kmt2c, DYNLT1, Hspa1l, Plekhm1, Stau2, Treml2, Ocln, Bltp3a, Ggact, Zfp322a, Aph1a, Pou6f1, Has3, Cops7a, Cab39,
Marchf1, Tbc1d12, Mmp2, Irf4, Atp11c, Prom1, Tmbim6, Pcdha10, Slc16a14, Rnaseh2c, Mrnip, Zmiz2, CYP2A13, Vhl, Slc11a1, Rab31, Acbd5, Gpd1l, Pou2f1, Tdrd5, Kitl, Tollip, Shprh, C8ORF44-SGK3, Sdk1,
Ccdc142, Paqr9, Lyzl1, Acer2, Ppil1, Arl5b, Fam167a, Psen1, Psapl1, Zkscan2, Slc35a4, Glis2, Ntng2, Mmp24, Ppp1r9a, Col2a1, Isg20l2, Fabp3, Kif1b, Tfb1m, Itm2c, Lpar4, Tppp, Fech, Pianp,
Kirrel3, Sema3a, Vgll3, Foxn4, Zfp36l1, Pcif1, ZNF483, Fndc3b, Pde7b, Rnf121, She, Fhip2b, Gigyf1, Kdelr3, Epx, Prrt4, Kpna1, Ammecr1, Syt7, Rpusd4, Pcdha5, Palm, KIAA0040, Lrch1, Osr1,
Islr2, Celf3, C17ORF62, Spata6, Icos, Sh3pxd2a, Frem1, Procr, Dcun1d4, Ciapin1, Nfatc3, Mical3, Rptor, Mat1a, Ccdc97, Prkcb, Zfp664, Myl4, Sgpl1, Pcdhac2, Zim3, Emilin3, Mterf4, Ago1, Faim2,
Cab39l, Trem1, Kctd15, Nfia, Zfhx3, Calm3, Prdm2, Map6, Trp53inp2, Tlcd3b, Dicer1, Pcdhgc4, Nup188, Ube2m, Iqschfp, Bptf, Zmynd11, Ubn2, Akap5, Col4a6, Smarcc1, ZNF449, Prrg4, Zkscan7, Csnk1d,
Tmem248, Hdac1, Canx, Ltbp2, Pim2, Gpr156, Tspan33, Rras2, Cnpy1, Xxylt1, Pitpnm2, Mnt, Epb41l5, Grip1, Ca10, Cx3cl1, Nkiras2, Ap1b1, Cldn1, Cavin1, Rasl10a, Oxtr, Hif1an, Osbpl5, Nploc4,
Slc25a3, Sh3pxd2b, Nav3, D630045J12Rik, Nedd9, Map4, Sgms2, Bcl6b, Chd5, Mrc2, Tecpr2, Rgs4, Dennd2b, Fhl3, Kdm5b, Smtnl1, Pdcd11, En1, Add2, Ip6k1, Snx27, Herc1, Plekhm3, Cxcr1, Kmt5a,
Plau, Slc5a1, Gpt2, WASHC2C, Nol10, Slc38a1, Adig, Rnf39, Dnajc5, S1pr2, Sorcs1, Slc7a2, Coq8b, Hcar1, Ak3, Exoc8, Col4a1, Map3k12, Tmem203, Ccnj, Socs5, Cldn18, Cacul1, Rhobtb1, SERF1A,
Dsc1, Rcan1, Tgfb3, Phf13, Sec22c, Akt3, Ube2q1, Adamts15, S1pr3, Aplp2, Nipal3, Tab1, Fam168b, Iqcg, Dnajc30, Exph5, Tulp4, Plxnb2, Sptbn1, Rhbdl3, Sike1, Osbpl9, Fam131b, Lrriq1, Cbx1, Kbtbd12,
Cfl2, Atn1, Ddx31, Erlin2, Insr, Ky, Atxn1l, Plekhb2, Lrrfip2, Foxq1, Dgkd, Zfyve27, Itprip, Moap1, Pds5b, Septin8, Vav2, Tmem135, Srcin1, Efnb3, Marchf5, Brwd3, Pgam5, Ccdc25, Bag1,
Nicn1, Kdm7a, Kcnt1, Fignl2, Rnf145, Rora, Serpinh1, Natd1, Ces4a, Bad, Cadm2, Tedc2, Strn4, Cxcl9, Hexa, Col7a1, Trdmt1, Ca7, Cdk16, Tmem97, Esyt2, Ppm1l, Prlr, Kctd5, Map10,
C1ORF226, Tbx15, Hmbox1, Bmpr2, Lsm14a, Ssr1, Atg9a, Frem2, Gata4, Fbxw2, Kcnn4, Pklr, Tet1, Fchsd1, Erp29, Calcr, Gk5, Igf2, Dlg2, Ino80d, APOL1, Phactr2, Gpr26, Synpo, Arhgap11a,
KIAA0355, Bmf, Adgre5, Elf5, Ptprh, Map1lc3a, Bach2, Pcdha3, Frmd4a, Oaz1, Eepd1, Col1a2, Prrc2b, Hps1, Naa30, Nhlrc4, Rhbdf2, Acvr1b, Zfp740, Adcyap1r1, Mfap3l, Wfdc11, Chrna2, Rhbdf1, Rnf187,
Med23, Tet3, Ralgps1, Rft1, Nfe2, Plcxd3, Aif1l, Rps6kl1, Pheta1, Cdipt, Ankrd13b, Xkr4, Arhgap36, Pstpip1, Mapk8ip2, Ap1s2, C15ORF38-AP3S2, Pxdc1, Nalf1, Bbs1, Ldlrad3, ZNF783, Ireb2, Hpcal4, Elf2,
Adam19, Ccny, Appbp2, Galnt9, Adamts10, Spryd4, Mex3a, Chrna4, Pde10a, Qsox1, Neurod2, Ccnt2, Mrps11, Mrto4, Cpt1a, Gcnt2, Clcn7, MIR1-1HG, ZFY, Bcorl1, Sprn, Hs3st5, Commd9, Nid2, Cdon,
Ldlrad2, Tigd5, Ikzf4, Irs1, Plxdc1, Tfeb, Gata6, Chrnd, Epb41l4b, Cops7b, Cpt1b, Armc8, Npas3, Atg101, Gnl3l, Arf3, Lpl, Stx16, Sdhc, Slc39a13, Glra4, Pate1, Kcne2, Dnal1, Reps2,
Dot1l, Hcfc2, Prss35, Slc24a4, Slc5a12, Cacnb1, ZNF530, Chmp4c, Rmp64, Apol8, Cenpp, Il17re, Wbp2nl, Lysmd1, C1ORF116, Gnao1, Stard8, Bace1, Nfasc, Ankrd33b, Atcay, Pard6b, Pgrmc2, Hs6st3, Rab17,
Mpzl1, Olfm4, Jazf1, Fam135b, Arrb1, Ccdc22, Mog, Dlgap1, Slc5a8, Cyb5r1, Slc71a2, Rasl11b, Tmem182, Map4k4, Zfand2b, Tmcc2, Fermt2, Stk35, Celf1, Slc25a37, Eps15, Zfp148, Traf3, Vsir, Fmnl3,
Rtn4rl1, Arel1, Kif6, Adat1, Scaf11, Dennd2d, Flrt2, Zbtb7b, Rab33b, Cdc42se1, Pou4f3, Zdhhc21, Dmrt3, SERF1B, Nudt16, Urm1, Zcchc17, Ptdss2, Atp9a, Cyth3, Rpl34, Ptpru, Lrrc15, Fuz, Ttll12,
ZNF862, Itga11, Cyp1b1, Negr1, Ptprj, Col6a2, Dpysl2, Il34, Sh3glb1, Sort1, Smg6, Pebp1, Cdc42bpa, Cdc50a, Spns2, Mb21d2, Ube2h, Mgrn1, Atad2b, Dcaf17, Slc31a1, Fpgs, Opn3, Pheta2, Timp2,
Gpr107, Il36rn, Adap1, Pcdha11, Ssx2ip, Pdcd1lg2, Pten, Pcyt1b, Pcgf3, Ipo9, Spdef, Btbd7, MYEOV, Kbtbd8, Vps37b, Lbh, Klhl31, Rap2a, Lmln, Dync1li2, Wwtr1, Itga10, E2f2, Xpo5, Socs1,
Kctd20, Aldh1l2, Foxo4, Scml4, Akap7, Slc16a7, Med26, Xpnpep1, C9orf72, Nptx1, Plag1, Il21r, Slc2a4, Dhrs13, Chst4, Tpp1, Wdr72, Dpysl5, Mylk4, Prelp, Cyria, Tsen54, Pcdhga4, Arhgap18, Hbegf,
Col19a1, Sec62, Phc1, ATAD3B, Unc13b, Vax1, Wdr45b, Myo19, Zscan20, Clcn5, Jph2, Krt80, Shc3, Mybl2, Ube2v1, Rnasel, C16ORF72, Khnyn, Znrf1, Arl4d, Pcdhga9, Sdr16c5, Hycc1, Csrnp2, Pdik1l,
Nacc1, Gpr85, Nkx3-1, Aoc3, Svop, Kif26a, Lamtor3, Ifnar1, Def6, Pcdha4, Slc37a2, Itga6, Mlx, Hbp1, Nckap5l, Antxr2, Pot1a, Mtx3, Cdc23, Cyb561a3, Sestd1, Clock, Zfp641, Desi1, Cdc37l1,
Abl1, Ganc, Mtmr4, Tnrc6b, Klf13, Tafa4, Kcnk15, Mapk11, Tchp, Pcdhgb7, Galc, Brinp1, C16ORF87, Ing4, Igdcc3, Eif2s1, C19ORF47, Clspn, Oip5, Ccnl2, Kmt5c, Cenpb, Slc1a2, Nfib, Tmem184a,
Zfp704, E2f7, CST2, Enho, TMEM133, Tmtc1, Neurog3, Retreg3, Scn4b, Podn, Pcdha2, Pcdha1, Ykt6, Ankib1, Ier2, Mid1ip1, Ap3s2, Tpk1, Tra2b, Abhd15, Cd248, Gramd2a, Large1, Myo5a, Pcdha8,
Fermt3, Slc17a4, Ppif, P3h1, Mthfd2, Casq1, Fosl1, Hbs1l, Camk2b, Mob1b, Eml5, Myh10, Pcdhga12, Pi15, C17ORF102, Piga, Sugp2, Gar1, Stt3a, Ric8a, Gm2a, Stom, Nup210, Abcf1, Angpt2,
Ndrg1, Derl2, Setd5, Ccser2, C19ORF48, Etv6, ZNF469, Engase, Mon2, Ctbp1, Taf4, Zg16, Pdgfc, Capn1, Prkg1, Hsbp1, Mef2d, Zfp865, Vwa8, Unc5cl, Mlycd, Plagl1, Knstrn, Zmiz1, Snx1,
Tbc1d14, Fyb1, Ret, Cdk6, Ikbke, Tysnd1, Erp44, Iqcj, Thsd4, Riox2, Panx1, Erap1, Elovl5, Tbc1d10b, Slk, Col5a2, Sfxn3, Meak7, Fam169b, Pnrc1, Cux1, Grin2a, Nemp2, Sod2, SLCO1B3,
Tmem200b, Nenf, Ndor1, Ildr2, Trpc5, Faxc, Pmp22, Hgf, Bcat1, Pgbd5, Dnajc5g, Smim7, Setdb1, Stx2, Specc1l, Slc7a8, Cilp2, Pwwp2b, Gmeb2, Kank1, Stmn2, Osmr, Ppl, Cfap57, Col3a1,
Ppp1r11, Zscan2, Jade1, Lmx1a, Rab7, Pacsin1, Bcl2l2, Gpr37, Vcpkmt, Dcaf5, Crnkl1, Creb1, Wdr82, Ubald2, Nudt3, Irgq, PYDC1, Srpk3, Epg5, Casp3, Zfp667, Sun1, Elk4, Ube2z, B3gnt8,
Iqce, Tfec, Fgf7, Prkca, Stk10, Mllt1, Gstm5, Cbx2, Plekhn1, Far1, Msr1, Prpf40a, Arhgap20, Bet1l, Dcakd, Paqr3, Hps3, Wnt16, Shroom2, PCDHGB3, Mapre3, Cdh1, H2aj, Mvb12b, Lfng,
Rfxap, Fam163a, Hspg2, Cdca7, Gata2, Relt, Trim27, Kcmf1, Bdp1, Rgs16, Ccr9, Pura, Spns1, Ankrd50, Cnot6, Esrrb, Sys1, Angptl4, Bean1, Fhod1, Cops8, Ap3m1, Gpcpd1, Cst5, Tanc1,
Nrep, Tdg, Sarm1, Trim25, Smyd1, Kdm4a, Eln, Mmp9, Slc16a2, Ccdc47, Zxdc, Bckdhb, Gm50487, Ece2, Acsl4, C5ORF51
